Set: DHRSX-IT1
Species: Homo sapiens
Database: Enrichr library lncHUB lncRNA Co-Expression
Set type: genes whose expression correlates most with the named gene across public RNA-seq samples
Resource: https://amp.pharm.mssm.edu/lnchub/

Genes (100):
- ABHD18 (abhydrolase domain containing 18)
- ADGRE2 (adhesion G protein-coupled receptor E2)
- AGO4 (argonaute RISC component 4)
- AGTPBP1 (ATP/GTP binding carboxypeptidase 1)
- ANKRD44 (ankyrin repeat domain 44)
- APAF1 (apoptotic peptidase activating factor 1)
- ARL17A (ARF like GTPase 17A)
- ARL17B (ARF like GTPase 17B)
- ARRDC5 (arrestin domain containing 5)
- ATAD5 (ATPase family AAA domain containing 5)
- ATG16L2 (autophagy related 16 like 2)
- ATP6V0A2 (ATPase H+ transporting V0 subunit a2)
- ATP8B4 (ATPase phospholipid transporting 8B4 (putative))
- ATXN7L1 (ataxin 7 like 1)
- BIN2 (bridging integrator 2)
- BTBD18 (BTB domain containing 18)
- C11orf21 (chromosome 11 open reading frame 21)
- C16orf54 (chromosome 16 open reading frame 54)
- CARD8 (caspase recruitment domain family member 8)
- CCDC200 (coiled-coil domain containing 200)
- CCDC62 (coiled-coil domain containing 62)
- CD33 (CD33 molecule)
- CD84 (CD84 molecule)
- CEP152 (centrosomal protein 152)
- CLEC12A (C-type lectin domain family 12 member A)
- CLEC12B (C-type lectin domain family 12 member B)
- CNTRL (centriolin)
- CSF3R (colony stimulating factor 3 receptor)
- DOCK2 (dedicator of cytokinesis 2)
- DOCK8 (dedicator of cytokinesis 8)
- EBLN2 (endogenous Bornavirus like nucleoprotein 2)
- EVI2B (ecotropic viral integration site 2B)
- FAM186B (family with sequence similarity 186 member B)
- FLT3 (fms related receptor tyrosine kinase 3)
- GAB3 (GRB2 associated binding protein 3)
- GAPT (GRB2 binding adaptor protein, transmembrane)
- HACD4 (3-hydroxyacyl-CoA dehydratase 4)
- HELB (DNA helicase B)
- HSH2D (hematopoietic SH2 domain containing)
- IKZF1 (IKAROS family zinc finger 1)
- INPP5D (inositol polyphosphate-5-phosphatase D)
- IRAK3 (interleukin 1 receptor associated kinase 3)
- ITGA4 (integrin subunit alpha 4)
- KANSL1 (KAT8 regulatory NSL complex subunit 1)
- LINGO3 (leucine rich repeat and Ig domain containing 3)
- LRRC37A (leucine rich repeat containing 37A)
- LRRC37A2 (leucine rich repeat containing 37 member A2)
- LRRC37B (leucine rich repeat containing 37B)
- MACROH2A1 (macroH2A.1 histone)
- MIS18BP1 (MIS18 binding protein 1)
- MPHOSPH9 (M-phase phosphoprotein 9)
- MYO1F (myosin IF)
- NAIP (NLR family apoptosis inhibitory protein)
- NCKAP1L (NCK associated protein 1 like)
- NFE2 (nuclear factor, erythroid 2)
- NKTR (natural killer cell triggering receptor)
- NPIPB5 (nuclear pore complex interacting protein family member B5)
- NPIPB6 (nuclear pore complex interacting protein family member B6)
- NPIPB8 (nuclear pore complex interacting protein family member B8)
- NPIPB9 (nuclear pore complex interacting protein family member B9)
- NUTM2G (NUT family member 2G)
- PEAK3 (PEAK family member 3)
- PIK3CG (phosphatidylinositol-4,5-bisphosphate 3-kinase catalytic subunit gamma)
- PIKFYVE (phosphoinositide kinase, FYVE-type zinc finger containing)
- PLCB2 (phospholipase C beta 2)
- POLG2 (DNA polymerase gamma 2, accessory subunit)
- PRAM1 (PML-RARA regulated adaptor molecule 1)
- RAB37 (RAB37, member RAS oncogene family)
- RASGRP4 (RAS guanyl releasing protein 4)
- RGS18 (regulator of G protein signaling 18)
- RNF125 (ring finger protein 125)
- RNF24 (ring finger protein 24)
- RPA4 (replication protein A4)
- RSKR (ribosomal protein S6 kinase related)
- S100PBP (S100P binding protein)
- S100Z (S100 calcium binding protein Z)
- SIRPB2 (signal regulatory protein beta 2)
- SPDYE1 (speedy/RINGO cell cycle regulator family member E1)
- SPDYE16 (speedy/RINGO cell cycle regulator family member E16)
- SPDYE2 (speedy/RINGO cell cycle regulator family member E2)
- SPDYE21 (speedy/RINGO cell cycle regulator family member E21)
- SPDYE2B (speedy/RINGO cell cycle regulator family member E2B)
- SPDYE3 (speedy/RINGO cell cycle regulator family member E3)
- SPDYE5 (speedy/RINGO cell cycle regulator family member E5)
- SPDYE6 (speedy/RINGO cell cycle regulator family member E6)
- SPDYE8 (speedy/RINGO cell cycle regulator family member E8)
- SPDYE9 (speedy/RINGO cell cycle regulator family member E9)
- SPN (sialophorin)
- TEC (tec protein tyrosine kinase)
- TEX52 (testis expressed 52)
- TMEM106A (transmembrane protein 106A)
- TMEM71 (transmembrane protein 71)
- TNRC6B (trinucleotide repeat containing adaptor 6B)
- TSPAN32 (tetraspanin 32)
- TSSK4 (testis specific serine kinase 4)
- USP15 (ubiquitin specific peptidase 15)
- WDFY2 (WD repeat and FYVE domain containing 2)
- ZNF169 (zinc finger protein 169)
- ZNF808 (zinc finger protein 808)
- ZNF852 (zinc finger protein 852)
